Gene set: positive regulation of endocytic recycling
Species: Homo sapiens
Database: Harmonizome dataset GO Biological Process Annotations 2023
Description: Any process that activates or increases the frequency, rate or extent of endocytic recycling. (Gene Ontology, GO_2001137)
Link: http://amigo.geneontology.org/amigo/term/GO_2001137
Set type: biological process
Association: gene-biological process associations from curated gene annotations
Measurement: association by literature curation

Genes (8):
- EHD1 (EH domain containing 1)
- EHD2 (EH domain containing 2)
- PLA2G4E (phospholipase A2 group IVE)
- EIPR1 (EARP complex and GARP complex interacting protein 1)
- ACTN2 (actinin alpha 2)
- ZDHHC2 (zDHHC palmitoyltransferase 2)
- AKAP5 (A-kinase anchoring protein 5)
- SORL1 (sortilin related receptor 1)
